# autosomal recessive nonsyndromic deafness 42

Organism: Rattus norvegicus
Source: Alliance of Genome Resources disease annotations
Evidence codes: IEA electronic annotation

An autosomal recessive nonsyndromic deafness that has material basis in mutation in the ILDR1 gene on chromosome 3q13.

Associated genes (1):
- Ildr1 (immunoglobulin-like domain containing receptor 1): implicated via orthology, IEA based on ILDR1 (Hsa), Ildr1 (Mmu)

Identifier: DOID:0110500
Synonyms: autosomal recessive deafness 42; AUTOSOMAL RECESSIVE NONSYNDROMIC HEARING LOSS 42; DFNB42; ILDR1-RELATED CONDITION
Parent terms: is a autosomal recessive nonsyndromic deafness
